# hsa-miR-2355-5p

Organism: Homo sapiens
Source: Harmonizome dataset TargetScan Predicted Nonconserved microRNA Targets
Set type: microRNA
Association: target gene-microRNA associations predicted using nonconserved miRNA seed sequences
Measurement: association by computational motif search

Genes (791):
SPMIP4, RFC2, SLC5A6, CDH1, PDE4DIP, AGPS, ZNF354C, PDE1A, FAAH2, RFWD3, AR, SALL3, PIWIL4, TPMT, TCF24, DLC1, NT5C3A, PALMD, TOP1MT, KIAA0232, ASPHD2, NMNAT1, CERS2, CTSV, GPAA1,
MYO9A, FRYL, STAU2, ABI3BP, TRPS1, CFAP65, SELE, SPIDR, CYP1B1, MRPL45, PDCD2, LIMA1, NF2, SLC25A46, AGBL4, PDK4, RUFY3, ADH1C, NAXD, ADH1A, LRRC75A, PHB2, VMP1, KRTAP2-3, ATPAF2,
CDC123, STAC2, USH2A, TAF13, LY75, ZNF181, CYCS, C22orf39, TMTC1, BPIFB2, P2RY6, DHRS4L2, BMP8A, CCL3, COL6A5, UFC1, TRUB2, BRWD1, GNRHR, ADH1B, TMEM14EP, CCL3L3, MID1, TMEM128, ISM1,
LEFTY2, ANKHD1-EIF4EBP3, TREM1, DAAM2, DDX6, ZBTB4, CHEK1, ARPIN-AP3S2, FAM90A7, ARHGEF33, ZNF776, FILIP1, TLR6, BANF2, BCL9, HCP5, MYCL, PCYT1A, LRRC28, CCL3L1, CREB3, ZNF302, WDFY1, STS, GPN2,
AP3S2, EIF4EBP3, AFF2, PRPS1, GOPC, RBBP9, NR4A3, ZNF512, RNF111, EYA1, NCOA4, BNIP5, C14orf93, YRDC, MGME1, PARD6A, SDHA, ASPH, GALNT18, TMPRSS13, MYO1B, TKT, AMIGO1, SETD2, AXL,
IL4R, SPINT2, LHFPL5, TGFA, KCTD11, MSANTD3-TMEFF1, SMKR1, PBXIP1, PPP1R3C, ISX, GALNT16, UBP1, PKHD1, ANKS1B, NSMAF, KCNA2, CES1, FAM241A, UFL1, DNAJC6, NOTCH2, PIK3CD, S1PR4, EXT2, LRIT2,
OSBPL1A, RANGRF, SLC17A7, CHST4, TMEFF1, ATF7IP, BTBD7, EFNB3, OAS3, FAM168A, GCLC, SOHLH1, NRP2, HGF, KIAA1755, MBD1, CYP3A7, LHX4, MB21D2, ZNF569, ZNF562, FAM157B, KIF19, FAM157A, DIPK2B,
OTOP2, HRK, TMEM213, RFXANK, MYNN, KRR1, MAPK13, C10orf90, PTPN7, MFN2, GRAMD1C, MGAT5, SNX16, DHRS4, TMEM184A, ACP1, PWWP2A, CYTH1, RTF1, MPPED2, IQSEC2, PPIP5K1, PHF20L1, DDRGK1, ATP8B3,
TBC1D10B, LAMC2, SOX13, OSBP, ZBED11, CHRND, CHRNG, FBXO47, FAM194C, SACK1C, SEC14L3, SLC26A1, ADGRE1, REL, KLK3, RITA1, SLC4A5, ATG12, EXTL3, OXGR1, POLD4, LYVE1, E2F1, FAM8A1, NOC3L,
TMEM174, ATP1B4, ASB2, SLC25A29, EML4, PRKAR1A, CLDN18, TIAM2, ZNF37A, BGN, ADGRG5, CARINH, ESCO2, TNFSF11, MYCN, HOMEZ, ARPC1B, CDKN1C, GDE1, SDHAF1, ELF3, ZNF853, MEAK7, RASAL1, ZNF587,
ZER1, BRF2, MAFA, ATP8B1, TRIM73, TRIM74, DEPP1, DBNDD1, ARHGEF4, EARS2, DBNDD2, ERLIN2, NFX1, ATXN2L, TRNT1, PDCD4, MFHAS1, MOBP, PRAMEF19, TMPPE, CTSO, TAF1, CDC50B, GGA3, SLC29A2,
LTO1, CD5L, SPG7, KCNK7, PREB, DHRS11, RHBDL3, CREB3L2, AKR1B1, LOC391003, PRH2, RIC8A, DTNBP1, MFGE8, KRT83, PIEZO2, ST6GALNAC6, FTO, BAIAP2, NEU1, MAPK9, PEX26, FAM131B, TM6SF2, TXN2,
RCN1, CXCR5, NUDCD3, SHF, ZNF155, SYNC, IKBKG, C1QTNF8, PLEKHM2, SAP30BP, RNF5, NOX4, VPS26B, CPN2, ST8SIA1, SPATA18, ARHGAP4, HMGCS1, ITPR3, UROC1, NUDT18, SPON1, PODNL1, ADORA1, ENHO,
LRRC15, THAP3, SLC68A1, SLC8A2, RHOF, CYP11B1, C19orf12, MXRA7, AHNAK2, ABCA12, NACC1, MMP9, OPRM1, NDUFAF6, TMOD1, BRAT1, PHLDB2, BTNL9, FBXW8, BCL2L2-PABPN1, WIPF2, EIF2S3, AHCYL1, ATAT1, ZNF761,
TMEM63A, SLC35A4, UGGT2, STK10, RBM43, NEIL3, RGPD8, AQP4, TICAM1, NONO, FBLIM1, KCNJ14, PHOX2A, RELA, COPZ1, MOB3B, OSCP1, ETS1, RGPD4, RGPD6, GPC2, JUP, IGFL1, SLC12A1, MYDGF,
SBF2, DIO3, GRK6, HYOU1, HEXIM1, PLEKHJ1, DACT2, INSC, PLIN1, CAPZA1, DIAPH1, TIAM1, JRKL, XKR7, SYDE2, COLGALT1, TMEM47, GCK, ZDHHC22, SMYD5, MB, RGPD5, PABPN1, XPO5, LDB3,
RBMS1, SEMA6C, RCOR1, SPMIP7, FZD7, CMAS, CHRD, FDXR, TCP10L, OLAH, FGF23, USP25, TRIO, NDST1, U2AF2, CHRNA2, RBM25, KRI1, PLCD3, ANKRD22, RNF103-CHMP3, SETDB2, BSG, QRICH1, HNRNPR,
ZNF333, CELF1, DPM2, ABT1, GJA4, POGZ, GLUD2, ARHGEF19, ARHGEF17, ZNF862, C15orf40, CHMP3, SDK2, ARHGAP45, UBR7, MED20, FAM217B, NEDD4L, THEM6, NDP, SELENON, NOTCH3, CLEC2L, PLRG1, B3GNT2,
TSPAN15, RNF141, ACAP3, PADI1, C5orf47, DUSP2, KIDINS220, ZNF138, THY1, FNIP1, DIRAS1, PXN, FAF2, SLC19A1, CTNS, AMACR, SRXN1, C21orf58, SHROOM4, ZFP14, PMP2, PSEN1, RREB1, GJB4, IFT57,
LAMA1, KCNJ3, KLHL20, NTN1, OLFM1, NIP7, RLBP1, CDH19, CKAP4, CEND1, ACTR8, HAPLN2, ALPP, IGHMBP2, CCR1, GCNT1, DENND1A, INAVA, SLITRK3, ITPK1, PTGIS, AFMID, IVD, BET1L, EFCAB11,
RAPGEF5, MRPS34, ALDH4A1, ZNF282, SRSF8, JAK3, HCN3, BNC1, HCN1, ZNF317, CACNB1, HTR4, IL18R1, SIM2, PIGC, D2HGDH, COQ8B, RBPJL, CLEC12B, PSME1, NKX2-3, MBNL3, SNAPIN, PISD, PATE4,
AKNA, NFE2L3, MUC12, TEX22, STMN1, IFNG, MOCS3, AMBRA1, RXFP3, MARK4, CAND1, TPM1, ID1, MOG, RARA, ZNF266, OR2W5, SHOX2, TMEM235, ITM2C, ARRDC3, ADAP2, AQP8, CORO6, NKTR,
RNF113B, CDCA5, WWTR1, SLC45A2, GJD3, RPS6KA5, FBXL18, SOCS7, ULBP2, IDO2, ZNF480, SFT2D3, CLEC4D, SLA, OSBPL5, CBX5, CRAT, ATP5F1D, POGK, F5, MLEC, LARGE1, SLC52A3, DORIP1, GYPC,
ANKRD13A, RAB11A, TMEM237, PRADC1, TMEM119, HSDL1, PARP9, MEX3A, PARVA, MTMR14, TRIM8, NFYA, LMX1A, ACSL5, MYB, RPS27A, NAGPA, ENTPD6, PRTFDC1, CHRNB1, CSRNP2, RUNDC3A, RHOG, DNAJB6, KCNE4,
SYNGR3, ZNF670, FAM120AOS, MYOZ3, FNDC4, NUMB, WDR45, PLA2G4E, KLHL23, RET, MYOZ2, NHERF2, ATF3, KIAA0753, LRTM2, TP53I11, HARS2, EPG5, ASAP3, CD84, C6orf89, PHOSPHO2-KLHL23, URM1, LHX1, EDN1,
FBXL7, MANEAL, MDFI, LY6D, PLEKHG7, WAC, ZNF35, CLCN6, ARFIP2, IKZF1, TMEM64, ATMIN, CLEC2B, CLIC5, MMD2, PPP4R1, ADAM19, PRKCG, ERRFI1, HHLA1, RHOB, CALHM4, RIMKLA, TMEM70, STRBP,
SLC38A4, ARHGAP1, ARHGAP6, CHRM1, SMARCD1, VWA1, HUNK, BLMH, ZNF671, SLC6A1, RBM20, EPHA2, HTRA3, MECR, LYRM4, CCRL2, CIMAP3, SLC45A4, P2RX1, LSMEM2, CARHSP1, CCNB1, SLC35E2B, CTDSP1, CPM,
ZNF607, HOXA1, MEF2C, IL33R, C20orf203, C22orf46P, ASPNAT, SHISA6, EIF4E, STARD9, EDARADD, VPS35, ART1, ELOA, ZNF700, USP30, REEP1, RAB35, KCNC2, TFCP2, ANO6, FAM76B, TMPRSS4, IL23A, CSNK1G3,
ALDH1A3, STOML3, MIR1915HG, UBIAD1, RIPOR3, NOP14, LRP2, GPR55, KCNE3, DSC3, RNF17, CDK3, SARS1, HMBS, ATP10B, SLC6A17, CALCA, TSLIG3C, SIRT2, HBS1L, HNRNPK, NUDT13, COPS8, RNF138, BCR,
RAC2, WSCD2, CTPS2, ZNF592, ADIPOR1, GMFG, BCL6B, RASL10B, LRP4, SCUBE3, FGD2, INPP5A, SLC6A3, CCDC61, MAN2C1, SIN3A, MYBPC3, MEIOB, PTPN14, BTBD3, HUWE1, ZNF71, ZNF84, VOPP1, BOD1,
TK2, DCTN5, SCG2, AGPAT5, SLMAP, CES4A, CMTM4, WDR20, PTPRU, MYO19, SLC35A1, ENTPD5, MAPDA, WHR1, GPR83, TLN2, EDA2R, BTN2A2, NPTX2, PPM1F, AIRE, SMAD9, CCR5, ZNF135, EFR3B,
FAM174A, CTSL, PATZ1, TKTL2, BBS4, CCDC120, KRTAP1-5, GABRE, COA4, KLHL42, ANKRD34C, F8A1, CAMK1D, ELK4, ETNK2, HIF3A

Link: http://www.targetscan.org/cgi-bin/targetscan/vert_70/targetscan.cgi?mirg=hsa-miR-2355-5p
